Mycetinis scorodonius: curated Gene Ontology annotations
Source: UniProt-GOA
Evidence codes: EXP inferred from experiment; IDA direct assay

extracellular region (cellular component, GO:0005576)
- msp1 (Dye-decolorizing peroxidase msp1): located in, EXP PMID:18038130

heme binding (molecular function, GO:0020037)
- msp2 (Peroxidase 2): enables, IDA PMID:18038130
- msp1: enables, IDA PMID:18038130

lactoperoxidase activity (molecular function, GO:0140825)
- msp1: enables, EXP PMID:23111597

peroxidase activity (molecular function, GO:0004601)
- msp2: enables, IDA PMID:18038130
- msp1: enables, IDA PMID:23111597; enables, IDA PMID:18038130

carotene catabolic process (biological process, GO:0016121)
- msp2: involved in, IDA PMID:18038130
- msp1: involved in, IDA PMID:18038130
